microRNA set: nucleobase-containing compound kinase activity
Species: Mus musculus
Database: miEAA, miRPathDB GO Molecular function mature

microRNAs (1):
- mmu-miR-874-3p
